Enrichr Users Contributed Lists 2020
Organism: Homo sapiens
Source: Enrichr
Each entry lists gene lists contributed by users.

## DYRK1B interactions
Genes: HNF1A, RBL1, TROAP, LZTS2, DCAF7

## Herceptin Responsive, dataset: 3zvf7
Genes: ARF3, RUVBL2, TUBB, DYNC1H1, HDAC1, ACTB

## Ovarian cancer genes, dataset: e09d8b0dc9f240815aae999a4b0fc4e3
Genes: RNPC3, AMY1A, AMY1B, AMY1C, AMY2A, AMY2B, OTUD7B, BOLA1

## Parkinson disease gene list
Genes: PDXDC1, PDXDC2P, NTAN1, RRN3, RRN3P2

## polyIC down 12h
Genes: LLGL1, ONECUT2, ONECUT1, CTBP1, DDB1, ROCK1

## s cerevisiae treated for 20 hr with gemfibrozil
Genes: RPL32, POT1, RPL18A, COX5B, RTN2, RPL7A

## sirt1-7
Genes: SIRT2, SIRT4, SIRT7, SIRT3, SIRT5, SIRT6, SIRT1

## TDP43 interactors
Genes: CHCHD4, RNF7, NOL10, KIAA0408, PGLS, NFKBIA

## Top 10 DEG genes between benign and malign prostate cancer tissues (GSE76938)
Genes: RPS15, MC5R, RPS18, PFKP, SNORA64, RPL6

## XP8GY-12H
Genes: SPRR1B, GSG1L, DISC1, KCND3, IL10RA, ZIC5, CGNL1

